Organism: Bos taurus
Source: Gene Ontology annotations
Aspect: biological process
Evidence codes: IBA biological aspect of ancestor

Genes annotated directly: involved in, IBA (14):
ULBP21, AZGP1, LOC512672, ULBP13, BoLA, A0A3Q1NAG4, P13752, G3X7K3, E1BI37, ULBP17, LOC783508, G3N2K2, P13753, LOC100336795

GO term: antigen processing and presentation of endogenous peptide antigen via MHC class I via ER pathway, TAP-independent
The process in which an antigen-presenting cell expresses a peptide antigen of endogenous origin on its cell surface in association with an MHC class I protein complex following intracellular transport via a TAP-independent ER pathway. The peptide is typically a fragment of a larger endogenous protein which has been degraded within the cell and becomes associated with the MHC class I molecule in the ER following transport from the cytosol via a TAP-independent pathway. Class I here refers to classical class I molecules.
Identifier: GO:0002486
Synonyms: endogenous peptide antigen processing and presentation via MHC class I via ER pathway, TAP-independent; TAP-independent antigen processing and presentation of endogenous peptide antigen via MHC class I via ER pathway; TAP-independent endogenous peptide antigen processing and presentation via MHC class I via ER pathway
Parent terms: is a antigen processing and presentation of endogenous peptide antigen via MHC class I via ER pathway
